heart trabecula morphogenesis
Gallus gallus, Gene Ontology annotations

The process of shaping a trabecula in the heart. A trabecula is a small, often microscopic, tissue element in the form of a small beam, strut or rod, which generally has a mechanical function. Trabecula are usually but not necessarily, composed of dense collagenous tissue.

Identifier: GO:0061384
Parent terms: is a trabecula morphogenesis
Child terms with annotated genes: ventricular trabecula myocardium morphogenesis (7); heart trabecula formation (3)
Aspect: biological process
Evidence codes: IEA electronic annotation

Genes annotated directly: involved in, IEA (5):
NOG BMP5 NOTCH1 BMP7 S1PR1

Further genes annotated to more specific terms (9):
ADGRG6, BMP10, BMPR1A, DLL4, FHL2, MED1, NRG1, RBPJ, TGFB2
